Organism: Homo sapiens
Source: DisGeNET, all sources
Class: Mental or Behavioral Dysfunction

Score 0.3 or more (29):
- MECP2 (methyl-CpG binding protein 2)
- NF1 (neurofibromin 1)
- MAPT (microtubule associated protein tau)
- GRIA1 (glutamate ionotropic receptor AMPA type subunit 1)
- PSEN1 (presenilin 1)
- ACHE (acetylcholinesterase (Yt blood group))
- APOD (apolipoprotein D)
- APP (amyloid beta precursor protein)
- BCL2 (BCL2 apoptosis regulator)
- HMOX1 (heme oxygenase 1)
- HTR1A (5-hydroxytryptamine receptor 1A)
- HTR7 (5-hydroxytryptamine receptor 7)
- IL1B (interleukin 1 beta)
- IL1RN (interleukin 1 receptor antagonist)
- PRKN (parkin RBR E3 ubiquitin protein ligase)
- PDE1B (phosphodiesterase 1B)
- PNOC (prepronociceptin)
- POR (cytochrome p450 oxidoreductase)
- SYP (synaptophysin)
- TH (tyrosine hydroxylase)
- TLR4 (toll like receptor 4)
- TRH (thyrotropin releasing hormone)
- VEGFA (vascular endothelial growth factor A)
- KL (klotho)
- SIGMAR1 (sigma receptor chaperone 1)
- MICU1 (mitochondrial calcium uptake 1)
- SLC17A7 (solute carrier family 17 member 7)
- SLC17A6 (solute carrier family 17 member 6)
- CAMKMT (calmodulin-lysine N-methyltransferase)

Score 0.1 to 0.3 (3):
- ELAVL4 (ELAV like RNA binding protein 4)
- FIBP (FGF1 intracellular binding protein)
- IQSEC2 (IQ motif and Sec7 domain ArfGEF 2)

Score below 0.1, mostly text-mined (70):
- FMR1 (fragile X messenger ribonucleoprotein 1)
- HTC2 (hypertrichosis 2 (generalized, congenital))
- ARSD (arylsulfatase D)
- AFF2 (ALF transcription elongation factor 2)
- PURA (purine rich element binding protein A)
- LRFN2 (leucine rich repeat and fibronectin type III domain containing 2)
- ADRA2A (adrenoceptor alpha 2A)
- ADRA2C (adrenoceptor alpha 2C)
- ALX3 (ALX homeobox 3)
- CALM1 (calmodulin 1)
- CALM2 (calmodulin 2)
- CALM3 (calmodulin 3)
- CASR (calcium sensing receptor)
- CDH8 (cadherin 8)
- AP2S1 (adaptor related protein complex 2 subunit sigma 1)
- COL1A1 (collagen type I alpha 1 chain)
- CTNND2 (catenin delta 2)
- DBH (dopamine beta-hydroxylase)
- DGCR (DiGeorge syndrome chromosome region)
- DLG4 (discs large MAGUK scaffold protein 4)
- DMD (dystrophin)
- DYNC1H1 (dynein cytoplasmic 1 heavy chain 1)
- DPP6 (dipeptidyl peptidase like 6)
- GPM6A (glycoprotein M6A)
- GRIK4 (glutamate ionotropic receptor kainate type subunit 4)
- GYPA (glycophorin A (MNS blood group))
- HADHB (hydroxyacyl-CoA dehydrogenase trifunctional multienzyme complex subunit beta)
- INSR (insulin receptor)
- MEIS2 (Meis homeobox 2)
- NHS (NHS actin remodeling regulator)
- NSF (N-ethylmaleimide sensitive factor, vesicle fusing ATPase)
- PPL (periplakin)
- MAPK3 (mitogen-activated protein kinase 3)
- PTEN (phosphatase and tensin homolog)
- PTH (parathyroid hormone)
- RANGAP1 (Ran GTPase activating protein 1)
- SLC2A1 (solute carrier family 2 member 1)
- SLC6A4 (solute carrier family 6 member 4)
- SLC16A2 (solute carrier family 16 member 2)
- TBX1 (T-box transcription factor 1)
- TCF12 (transcription factor 12)
- TSC1 (TSC complex subunit 1)
- TSC2 (TSC complex subunit 2)
- TWIST1 (twist family bHLH transcription factor 1)
- VCP (valosin containing protein)
- YWHAE (tyrosine 3-monooxygenase/tryptophan 5-monooxygenase activation protein epsilon)
- ZIC1 (Zic family zinc finger 1)
- ALDH5A1 (aldehyde dehydrogenase 5 family member A1)
- TRRAP (transformation/transcription domain associated protein)
- PICALM (phosphatidylinositol binding clathrin assembly protein)
- CACNA1G (calcium voltage-gated channel subunit alpha1 G)
- TRIP12 (thyroid hormone receptor interactor 12)
- IQCB1 (IQ motif containing B1)
- SNAP91 (synaptosome associated protein 91)
- SCO2 (synthesis of cytochrome C oxidase 2)
- CITED2 (Cbp/p300 interacting transactivator with ED-rich tail 2)
- DCTN3 (dynactin subunit 3)
- CHP1 (calcineurin like EF-hand protein 1)
- PHB2 (prohibitin 2)
- NIPBL (NIPBL cohesin loading factor)
- DCDC2 (doublecortin domain containing 2)
- RABL6 (RAB, member RAS oncogene family like 6)
- RETN (resistin)
- NLGN4X (neuroligin 4 X-linked)
- CC2D2A (coiled-coil and C2 domain containing 2A)
- NPAS3 (neuronal PAS domain protein 3)
- TBL1XR1 (TBL1X/Y related 1)
- PANK2 (pantothenate kinase 2)
- FOXP2 (forkhead box P2)
- FSIP1 (fibrous sheath interacting protein 1)

Disease: Learning Disabilities
UMLS: C0751265
